Organism: Homo sapiens
Source: Harmonizome dataset GAD Gene-Disease Associations
Set type: disease
Association: gene-disease associations curated from genetic association studies
Measurement: genetic association by data aggregation from genome-wide association and other genetic association studies

Genes (16):
- ARSB (arylsulfatase B)
- BTN1A1 (butyrophilin subfamily 1 member A1)
- CARMIL1 (capping protein regulator and myosin 1 linker 1)
- GHR (growth hormone receptor)
- H2BC11 (H2B clustered histone 11)
- HFE (homeostatic iron regulator)
- KLHL13 (kelch like family member 13)
- LUZP2 (leucine zipper protein 2)
- RSPO3 (R-spondin 3)
- SCGN (secretagogin, EF-hand calcium binding protein)
- SLC17A1 (solute carrier family 17 member 1)
- TF (transferrin)
- TMPRSS6 (transmembrane serine protease 6)
- TOPBP1 (DNA topoisomerase II binding protein 1)
- TRIM38 (tripartite motif containing 38)
- WTAP (WT1 associated protein)

Set: serum markers of iron status
disease cluster belonging to disease group hematological (Genetic Association Database)
